Transcription factor: L3MBTL4 (L3MBTL histone methyl-lysine binding protein 4)
Species: Homo sapiens
Database: ChEA3 tissue library, innate immunity
Content: genes co-expressed with the factor in samples of this tissue

Co-expressed genes (300):
NUB1, BIRC3, GPR157, LAMP3, LY75, SLCO5A1, DEPP1, FSCN1, CCL22, TBC1D13, CNOT10, EHHADH, RP11-757O6.6, ZDHHC18, AP000351.13, CASZ1, ZBTB38, TTYH2, SCN11A, ETV3, TOMM34, CGN, PRPF38AP2, NET1, YPEL5,
PRRG4, ANXA6, STK4, ANKRD33B, PPP1R16B, KB-1125A3.13, MAP3K13, ZNF620, CCL17, RFTN1, POGLUT1, ANO9, TBC1D4, ARAP2, SINHCAF, TGFA, RHOF, BMAL2, CD86, CD83, LAD1, RAB8B, KIF2A, NR4A3, KCNN1,
MST1R, GLS, MYO1G, CASP7, TIAM1, ID2, C3orf18, NAA25, RP3-339A18.3, KDM2B, TMCC2, H6PD, DAPP1, TNFRSF11B, MAP3K14, CSF2RA, TRAFD1, TXN, GPR171, BCL2L1, NIBAN1, MREG, CD207, ZER1, AUH,
MMP25, SEMA7A, ZBED10P, PPP1R14A, FOXO1, IL12B, MTHFD2, AGFG2, CYTH1, RHOT1P1, GUCA2B, HPRT1, NRP2, SNX18P26, LYPD3, WHAMM, PVR, MAP3K6, CYTIP, ADAM19, BATF3, GKN3P, CRLF2, HSH2D, CYP4Z1,
CFLAR, EOLA2, KB-1125A3.14, FNBP1, ITPRIPL2, RP11-5P18.10, IL17REL, IGSF8, ABCA5, ZC3H7B, SPINT2, EDEM1, MAPK11, WDR86, DENND1B, CDK2, SPG11, SAMSN1, KLF5, INSM2, CLIC2, LORICRIN, CBR3, SOCS2, CDYL2,
SPRED2, TMEM41A, CD274, SNX11, HYAL3, SLC5A6, HMGN3, RASSF4, DPP9, KIAA1671, DCAF6, EDARADD, C17orf58, MOCOS, ANKRD20A5P, STAT5A, C5orf67, PHLDB3, FAM131C, CCR12P, LRRC61, EHF, IZUMO4, GADD45A, ARHGAP22,
LY75-CD302, ARHGAP10, VOPP1, PDCD1LG2, GP1BA, SINHCAFP1, JADE2, LONRF1, HOMEZ, TRABD2A, P2RX3, DIPK1A, RAB30, DUSP4, MYLIP, NDE1, PRRT3, CD80, CYP4F35P, BIRC2, TANK, OSTF1, TMCC3, VANGL1, NFIL3,
ANTXR2, SEMG2, GPC5, NCCRP1, PLA1A, TRAF1, NECAP2, ATP1B3, ACOT9, MAGEA11, TFG, LSR, UBE2F, TBC1D8, SLC37A1, NONOP2, IER5, RP11-152F13.10, PLAGL1, RELB, CMTM6, TRADD, CHST7, RAB5B, REPIN1,
GRK3, CISH, EOLA1, AOC1, RPS4XP19, NUDT19P3, LDAF1, TMPRSS13, PI4K2A, ARHGEF17, IGLVIVOR22-1, RP11-409K20.7, NEU3, REL, ANXA3, CHFR, MVP, JAK1, TDRD7, GCNT2, ZDHHC13, DNAH3, ANXA7, RASGRP3, CD40,
ALG2, MAT2B, MYO1C, SMCO2, CBLN3, MINK1, RHOV, NMRK1, PECR, GOLGA8K, DNAH11, IL4I1, CSF2RB, SLC6A12, TNFSF4, FOXD4L1, TVP23A, CGNL1, PALLD, CYYR1, HOMER2, ST8SIA4, ALOX15B, STAT5B, RP5-1028K7.3,
TAPBP, GRSF1, SIAH2, WIPF1, ENO3, ABTB2, ATP11C, CHRFAM7A, N4BP2L1, UBE2Z, ENO1P1, HMSD, CYB5A, TBC1D22B, MIA-RAB4B, ST8SIA6, BCL2L11, SYNGR2, GUCD1, PPP2R3A, MGLL, PLAC1, LMBR1L, STRIP2, AVEN,
TBC1D10A, PHYH, TIAM2, SNX15, DUSP22, PPP1R15B, MCOLN2, PITRM1, TIFAB, AC010733.5, IL4R, ORMDL3, PLAAT3, GPR160, NIT2, TRIP10, PPTC7, TMEM185A, MOB3A, CDKN1A, CNTLN, TMEM123, IGSF23, RAB2B, MAP2K4
